# abnormal parietal bone morphology

Organism: Mus musculus
Source: Mouse Genome Informatics, Mammalian Phenotype annotations of single-gene genotypes

any structural anomaly of either of a pair of membranous bones of the roof of the skull located between the frontal and occipital bones that are large, curved and quadrilateral in outline, articulate with each other at the midline in the sagittal suture, and form most of the superior and lateral aspects of the cranium

Genes whose perturbation gives this phenotype (32):
- Sp8 (trans-acting transcription factor 8): Sp8<tm1Smb>/Sp8<tm1Smb> PMID:23872235
- Csf1 (colony stimulating factor 1 (macrophage)): Csf1<op>/Csf1<op>
- Sf3b4 (splicing factor 3b, subunit 4): Sf3b4<em1Mce>/Sf3b4<+> PMID:31900962
- Fbln1 (fibulin 1): Fbln1<Gt(XST011)Byg>/Fbln1<Gt(XST011)Byg> PMID:18538758
- Foxn3 (forkhead box N3): Foxn3<Gt(XE749)Byg>/Foxn3<Gt(XE749)Byg> PMID:20691664
- Lmx1a (LIM homeobox transcription factor 1 alpha): Lmx1a<dr-J>/Lmx1a<dr-J> PMID:10842066
- Hectd1 (HECT domain E3 ubiquitin protein ligase 1): Hectd1<opm>/Hectd1<opm> PMID:17442300; Hectd1<Gt(XC266)Byg>/Hectd1<Gt(XC266)Byg> PMID:17442300
- Alkbh1 (alkB homolog 1, histone H2A dioxygenase): Alkbh1<tm1Klng>/Alkbh1<tm1Klng> PMID:21072209
- Sp3 (trans-acting transcription factor 3): Sp3<tm1Sus>/Sp3<tm1Sus> PMID:11472836
- Tnfrsf11b (tumor necrosis factor receptor superfamily, member 11b (osteoprotegerin)): Tnfrsf11b<tm1Wss>/Tnfrsf11b<tm1Wss> PMID:9573043
- Pdgfra (platelet derived growth factor receptor, alpha polypeptide): Pdgfra<tm2Sor>/Pdgfra<tm2Sor> PMID:9226440; Pdgfra<tm1Sor>/Pdgfra<tm1Sor> PMID:9226440
- Dlx6 (distal-less homeobox 6): Dlx5/Dlx6<tm1Levi>/Dlx5/Dlx6<tm1Levi> PMID:12434331
- Fgfr3 (fibroblast growth factor receptor 3): Fgfr3<tm2Wei>/Fgfr3<+> PMID:10200283
- Gja1 (gap junction protein, alpha 1): Gja1<tm1Kdr>/Gja1<tm1Kdr> PMID:11076975
- Alpl (alkaline phosphatase, liver/bone/kidney): Alpl<tm2.1Jlm>/Alpl<+> PMID:25716980
- pn (pugnose): pn/pn
- Kat6b (K(lysine) acetyltransferase 6B): Kat6b<Gt(pKC199)1Pgr>/Kat6b<Gt(pKC199)1Pgr> PMID:10821753
- Nog (noggin): Nog<tm1Amc>/Nog<tm1Amc> PMID:11330864
- Runx2 (runt related transcription factor 2): Runx2<tm1Kish>/Runx2<+> PMID:9182763
- Mmp14 (matrix metallopeptidase 14 (membrane-inserted)): Mmp14<tm1Hbh>/Mmp14<tm1Hbh> PMID:10520996
- Sik3 (SIK family kinase 3): Sik3<tm1Htake>/Sik3<tm1Htake> PMID:22318228
- Ptch1 (patched 1): Ptch1<dl>/Ptch1<dl> PMID:23897749; Ptch1<dl>/Ptch1<tm1Mps> PMID:23897749
- Mn1 (Mn1 proto-oncogene, transcriptional regulator): Mn1<tm1Ecz>/Mn1<tm1Ecz> PMID:15870292
- Cpap (centrosome assembly and centriole elongation protein): Cpap<tm1a(EUCOMM)Wtsi>/Cpap<tm1a(EUCOMM)Wtsi> PMID:23166506
- Gli2 (GLI-Kruppel family member GLI2): Gli2<tm1Alj>/Gli2<tm1Alj> PMID:9006072
- Mks1 (MKS transition zone complex subunit 1): Mks1<krc>/Mks1<krc> PMID:19776033
- Wnt1 (WNT family member 1): Wnt1<tm1Brd>/Wnt1<tm1Brd> PMID:9353119
- Alx4 (aristaless-like homeobox 4): Alx4<tm1Rwi>/Alx4<tm1Rwi> PMID:9374397
- Braf (B-Raf proto-oncogene, serine/threonine kinase): Braf<tm1Bbd>/Braf<+> PMID:21383153
- Dlx5 (distal-less homeobox 5): Dlx5/Dlx6<tm1Levi>/Dlx5/Dlx6<tm1Levi> PMID:12434331
- Atf4 (activating transcription factor 4): Atf4<tm1Tow>/Atf4<tm1Tow> PMID:15109498
- Flnb (filamin, beta): Flnb<tm1Vshn>/Flnb<tm1Vshn> PMID:17510210

Further genes annotated to more specific terms (34):
Rps6ka3 Ski Ankrd11 Bnc2 Alx1 Itgb1bp1 Hydin Nell1 Baz1b Npr2 Slc10a7 Tcof1 Lztr1 Fgfr2 Tbx1 Hspg2 Fkrp Tfap2a Disp1 Bmp1 Tmem107 Chuk Tgfb2 Rogdi Hhat
Dkk1 Gtf2ird1 Hcfc1 Apaf1 Msx1 Lrp5 Gas1 Wdr19 Scube1

Identifier: MP:0000109
Parent terms: is a abnormal neurocranium morphology
Child terms with annotated genes: overlapping parietal bones (1); small parietal bone (28); absent parietal bone (9); enlarged parietal bone (4); parietal bossing (2)
